Organism: Homo sapiens
Source: Harmonizome dataset HMDB Metabolites of Enzymes
Set type: metabolite
Association: protein-metabolite associations by manual literature curation
Measurement: association by literature curation

Genes (34):
- PLB1 (phospholipase B1)
- CEL (carboxyl ester lipase)
- PNLIPRP2 (pancreatic lipase related protein 2 (gene/pseudogene))
- LIPE (lipase E, hormone sensitive type)
- APOB (apolipoprotein B)
- SLC27A1 (solute carrier family 27 member 1)
- MOGAT1 (monoacylglycerol O-acyltransferase 1)
- CETP (cholesteryl ester transfer protein)
- PNLIP (pancreatic lipase)
- APOA4 (apolipoprotein A4)
- CPT1B (carnitine palmitoyltransferase 1B)
- APOE (apolipoprotein E)
- LIPF (lipase F, gastric type)
- LIPC (lipase C, hepatic type)
- PNLIPRP1 (pancreatic lipase related protein 1)
- MTTP (microsomal triglyceride transfer protein)
- PNPLA4 (patatin like domain 4, phospholipase and triacylglycerol lipase)
- LIPG (lipase G, endothelial type)
- CPT2 (carnitine palmitoyltransferase 2)
- P4HB (prolyl 4-hydroxylase subunit beta)
- LIPA (lipase A, lysosomal acid type)
- MOGAT3 (monoacylglycerol O-acyltransferase 3)
- DGAT2 (diacylglycerol O-acyltransferase 2)
- CES1 (carboxylesterase 1)
- APOA5 (apolipoprotein A5)
- MGLL (monoglyceride lipase)
- APOC3 (apolipoprotein C3)
- CPT1A (carnitine palmitoyltransferase 1A)
- APOA1 (apolipoprotein A1)
- PNPLA3 (patatin like domain 3, 1-acylglycerol-3-phosphate O-acyltransferase)
- CD36 (CD36 molecule (CD36 blood group))
- LPL (lipoprotein lipase)
- MOGAT2 (monoacylglycerol O-acyltransferase 2)
- DGAT1 (diacylglycerol O-acyltransferase 1)

Gene list: TG(22:1(13Z)/16:0/18:4(6Z,9Z,12Z,15Z))
Link: http://www.hmdb.ca/metabolites/HMDB51453
